Organism: Homo sapiens
Source: DSigDB
Evidence: PubChem bioassay activity

Targets (1):
- CFTR (CF transmembrane conductance regulator): AC50_uM 50.0 uM

Compound: chlorthalidone
